# Fetal Development-L2-Muscle-Erythroblasts

Organism: Homo sapiens
Source: Enrichr library Azimuth 2023
Set type: marker genes of a cell type
Resource: https://azimuth.hubmapconsortium.org/

Genes (9):
- AC007228.5
- AC007317.1
- ADSS1 (adenylosuccinate synthase 1)
- DRP2 (dystrophin related protein 2)
- RP11-737O24.3
- RP5-890O15.3
- RPS20P14 (ribosomal protein S20 pseudogene 14)
- TDH (L-threonine dehydrogenase (pseudogene))
- TMEM38A (transmembrane protein 38A)
